Organism: Homo sapiens
Source: Harmonizome dataset DISEASES Text-mining Gene-Disease Association Evidence Scores
Set type: disease
Association: gene-disease associations from automated text-mining of biomedical literature
Measurement: association by text-mining

Genes (91):
CLCNKB, KCNJ1, BSND, SLC12A1, SLC12A3, REN, CLCNKA, AVP, CASR, TSEN15, SCAMP2, TALDO1, KCNJ12, SLC12A2, SLC12A9, SLC26A3, TSEN34, CLCN5, NPPA, SLC12A8, TSEN2, AQP2, ARHGEF25, SLC12A5, EGF,
CLDN16, CLK1, FXYD2, SLC12A6, KCNJ10, KCNMA1, PTH, CBS, AVPR2, CLCN7, CLCN3, TSEN54, KIFBP, SGK3, WNK3, ATP1B1, SCNN1A, KNG1, MGAM, DTNA, CLCN1, SCNN1G, WNK4, DNAH8, HEPACAM,
ACE, WNK1, ADD1, ATP1A4, NR3C2, CLDN8, ESPN, SGK1, NPY1R, ADD3, IMPDH2, ATP6V0A1, PTGS2, ADCY6, A4GALT, SLC22A2, SLC34A3, CLCN2, FNDC3A, TRPM6, SLC22A6, ARG2, KLKB1, MUL1, ESRRA,
PDXK, RGS2, POMC, SLC22A8, GADD45G, TRPV5, SCNN1B, PDLIM1, LSS, NEDD4L, RGS4, KCNJ8, ATP1A1, IMPDH1, ATP6AP2, CACNA1S

Set: bartter disease
